Early germ cell, Fetal ovary
Mus musculus, CellMarker 2.0

Papers: Two distinct pathways of pregranulosa cell differentiation support follicle formation in the mouse ovary. Proceedings of the National Academy of Sciences of the United States of America 2020 (PMID 32759216)
Tissue: Fetal ovary
Condition: normal

Marker genes (2):
- Utf1 (undifferentiated embryonic cell transcription factor 1): experiment (PMID 32759216)
- Pou5f1 (POU domain, class 5, transcription factor 1): experiment (PMID 32759216)
